abscisic acid-activated signaling pathway (GO:0009738)
Arabidopsis thaliana, miEAA, GO Annotations indirect mature

microRNAs (3):
- ath-miR160a-5p
- ath-miR160c-5p
- ath-miR160b
